# cytoplasmic side of dendritic spine plasma membrane

Organism: Homo sapiens
Source: Gene Ontology annotations
Aspect: cellular component
Evidence codes: IEA electronic annotation

The leaflet of the plasma membrane in the dendritic spine region that faces the cytoplasm, including any protein embedded in, attached to, or peripherally associated with it.

Genes annotated directly (1):
- PPP1R9B (protein phosphatase 1 regulatory subunit 9B): located in, IEA

Identifier: GO:1990780
Parent terms: is a cytoplasmic side of plasma membrane; part of dendritic spine membrane
